GO term: negative regulation of angiogenesis
Species: Macaca mulatta
Database: Gene Ontology annotations
Description: Any process that stops, prevents, or reduces the frequency, rate or extent of angiogenesis.
Identifier: GO:0016525
Synonyms: down regulation of angiogenesis; down-regulation of angiogenesis; downregulation of angiogenesis
Parent terms: is a regulation of angiogenesis; is a negative regulation of blood vessel morphogenesis
Regulates: negatively regulates angiogenesis
Child terms with annotated genes: negative regulation of vascular wound healing (3); negative regulation of sprouting angiogenesis (11); negative regulation of blood vessel branching (1)
Aspect: biological process
Evidence codes: IBA biological aspect of ancestor; IEA electronic annotation; ISS sequence or structural similarity

Genes annotated directly (6):
- ECSCR (endothelial cell surface expressed chemotaxis and apoptosis regulator): involved in, IBA
- ISM1 (isthmin 1): involved in, IBA
- PML (PML nuclear body scaffold): involved in, IEA; ISS
- STAT1 (signal transducer and activator of transcription 1): involved in, IEA; ISS
- SULF1 (sulfatase 1): involved in, ISS; IEA
- TNMD (tenomodulin): involved in, IBA

Genes annotated directly: involved in, IBA; IEA (5):
- SERPINF1 (serpin family F member 1)
- THBS2 (thrombospondin 2)
- CNMD (chondromodulin)
- THBS1 (thrombospondin 1)
- KRIT1 (KRIT1 ankyrin repeat containing)

Genes annotated directly: involved in, IEA (56):
- ADGRB1 (adhesion G protein-coupled receptor B1)
- ADGRB2 (adhesion G protein-coupled receptor B2)
- ADGRB3 (adhesion G protein-coupled receptor B3)
- AGO1 (argonaute RISC component 1)
- ALOX5 (arachidonate 5-lipoxygenase)
- ANGPT4 (angiopoietin 4)
- APOH (apolipoprotein H)
- ATF2 (activating transcription factor 2)
- ATP2B4 (ATPase plasma membrane Ca2+ transporting 4)
- CCR2 (C-C motif chemokine receptor 2)
- CD160 (CD160 molecule)
- CD36 (CD36 molecule)
- CDC45 (cell division cycle 45)
- COL4A2 (collagen type IV alpha 2 chain)
- COL4A3 (collagen type IV alpha 3 chain)
- CTNNB1 (catenin beta 1)
- CXCL10 (C-X-C motif chemokine ligand 10)
- DAB2IP (DAB2 interacting protein)
- EFNA3 (ephrin A3)
- EMILIN1 (elastin microfibril interfacer 1)
- FASLG (Fas ligand)
- FOXC1 (forkhead box C1)
- FOXJ2 (forkhead box J2)
- FOXO4 (forkhead box O4)
- FYN (FYN proto-oncogene, Src family tyrosine kinase)
- HGS (hepatocyte growth factor-regulated tyrosine kinase substrate)
- HOXA5 (homeobox A5)
- HRG (histidine rich glycoprotein)
- IL17F (interleukin 17F)
- KLF4 (KLF transcription factor 4)
- MECP2 (methyl-CpG binding protein 2)
- MINAR1 (membrane integral NOTCH2 associated receptor 1)
- NAXE (NAD(P)HX epimerase)
- PDE3B (phosphodiesterase 3B)
- PF4 (platelet factor 4)
- PGK1 (phosphoglycerate kinase 1)
- PLK2 (polo like kinase 2)
- PTPN6 (protein tyrosine phosphatase non-receptor type 6)
- PTPRM (protein tyrosine phosphatase receptor type M)
- RELA (RELA proto-oncogene, NF-kB subunit)
- RGCC (regulator of cell cycle)
- ROCK1 (Rho associated coiled-coil containing protein kinase 1)
- ROCK2 (Rho associated coiled-coil containing protein kinase 2)
- SARS1 (seryl-tRNA synthetase 1)
- SEMA3E (semaphorin 3E)
- SEMA4A (semaphorin 4A)
- SEMA6A (semaphorin 6A)
- SPARC (secreted protein acidic and cysteine rich)
- SPRED1 (sprouty related EVH1 domain containing 1)
- SPRY2 (sprouty RTK signaling antagonist 2)
- STAB1 (stabilin 1)
- SYNJ2BP (synaptojanin 2 binding protein)
- TEK (TEK receptor tyrosine kinase)
- TGFB2 (transforming growth factor beta 2)
- THBS4 (thrombospondin 4)
- VASH1 (vasohibin 1)

Further genes annotated to more specific terms (10):
PIK3CB TNF E2F2 ZNF354C SERPINE1 CREB3L1 EPN2 KLF2 CTNND1 EPN1
